Gene set: combined t cell and b cell immunodeficiency
Species: Homo sapiens
Database: Harmonizome dataset DISEASES Text-mining Gene-Disease Association Evidence Scores
Description: A primary immunodeficiency disease that involves multiple components of the immune system, including both humoral immunity and cell-mediated immunity. (Human Disease Ontology, DOID_628)
Set type: disease
Association: gene-disease associations from automated text-mining of biomedical literature
Measurement: association by text-mining

Genes (401):
ADA, IL2RG, RAG1, JAK3, PNP, RAG2, DCLRE1C, CD34, PRKDC, RFXAP, CD4, LMO2, RFX5, LIG4, IL2, CD3G, RFX1, CIITA, CD3D, IL7R, CD40LG, AHCY, CD38, AK2, IL2RA,
CD40, RFXANK, XRCC4, NOG, PLAU, CD19, HOXB4, ORAI1, TADA1, TRAC, SH2D1A, JAK1, HLA-C, XRCC6, IL7, ADK, CORO1A, THY1, CD79A, NHEJ1, NANOG, CD44, STIM1, HLA-DRB1, FOXN1,
PROM1, ATN1, SRC, DOCK8, FOXP3, PGK1, HACD1, HLA-A, THPO, EFNA5, IL4, CXCL12, LILRB4, FLT3, HPRT1, IL6, SEC11A, TAP2, SP110, OR4N4, MEIG1, AGBL2, SOX2, TMPO, RIMBP2,
BTK, TP53, TNF, IL15, TYK2, ICAM1, ITGAL, ADA2, HLA-B, LRRC2, DCK, ATM, NOTCH1, BMI1, JAK2, RRAGD, AIRE, IL3, NOLC1, APRT, CD247, NCAM1, LCK, CHD9, IL10,
NT5E, CD69, CDK2AP2, PTPN12, FASLG, MFNG, IL21, PTPRD, GLB1, IGHV3-30, STAT5A, SLC6A7, CD80, KITLG, CSF2, ABCG2, TAL1, FUT1, CD5, NFX1, CASP3, CD7, HBA1, CT83, PYGB,
DNTT, PYGL, TSPO, HES3, CD86, HBA2, TERT, PRF1, PYGM, PRPS2, NFYA, SELL, CYB5R3, SEPTIN4, ALB, ANK1, STAT3, EXOC3, ITGAM, TNFSF10, AHCYL2, TGFB1, STAT1, CXCR4, CD48,
MAT2B, PTPN11, ABCB5, B2M, FLT3LG, PSMA7, INS, APBB1IP, CERS5, CCR5, IFNA1, TTC7A, RASSF8, NEUROG3, UBE2G1, TNFSF13B, KLF4, PTPRC, CDKN1A, CARD11, SLC46A1, SYK, CD33, VCAM1, IL1A,
CCAR1, RNASEH1, HRAS, BCL2L1, RASSF7, PLAC8, LARGE1, FN1, XRCC5, NES, PDX1, CD27, PRPS1, AK7, TCF4, EPCAM, AICDA, B3GAT1, CD1C, ABCA5, CLEC12A, CDKN2A, TAPBP, NFKBIA, CD3E,
PASD1, METAP2, NFAT5, PCNA, IL15RA, STAT6, BCKDK, IL1R1, CCND2, SOX1, CD276, AHCYL1, MIR19A, SRY, KREMEN1, CLCF1, IRF8, SEMA3E, AOX1, FER, DHDH, PREB, RPS6KA2, HOXA3, EGFR,
CERS1, ADSL, MECOM, LTK, F9, PRMT6, CCND1, LOC102724852, CCN1, AR, IL1B, JUND, GHR, RPL34, NFKBIB, HLA-DRB4, ERBB2, MMP2, SCIN, SOX17, RASGRP3, FUT4, THBS2, IRAK4, CD83,
ATR, LTBR, DNAJC6, AMPD3, EEF1A1P6, MMP11, RAD54L, KIF23, LIG1, CXCL2, ITGB2, IFNG, IL5, BEND3, METAP1, CXCL14, TARP, IGF1, LY9, IL17A, CERS2, IL13, FGF2, CD93, LGALS1,
RAPH1, DEFA3, MYF5, CXCL8, MTOR, CD1E, CBX3, CD24, CCL2, AKT1, DLL1, KPNA1, PCGF2, CD164, XIAP, TFIP11, DPYS, PAPSS1, GFI1B, TUB, CORO1B, CORO1C, NT5C, XBP1, BAX,
AK1, SLAMF6, PTPRJ, TRAF5, NME4, GFI1, BRWD1, TRAF2, AGPS, CKMT2, TRAF6, HAX1, XRCC2, PPAT, LMO1, IL17RA, RRM1, KLRC1, KLRD1, NBN, IL12RB1, CD1A, CXCL11, CARD9, PGD,
GPR162, CYBB, TRAF1, TRAF3, IL10RA, PHF1, USP6, NUDT10, TNFRSF18, CLEC2B, HLA-DMA, EEF1A1, LAG3, MICA, COX5A, GBA1, BCL2L11, CHD7, DUSP5, LYL1, SBDS, LY6E, TAP1, ARAF, STIL,
XDH, WNT2B, CSF1R, CFP, CD74, CASQ2, IFNGR1, CARD17P, TCHH, CASQ1, CDK5, TSLP, SDF4, PRDM16, CAMK2B, HLA-E, PTPN6, CRLF2, IL4R, IDS, CSF3, MMUT, HLA-DRB5, HLA-DQB1, LAMP3,
CHGA, PKLR, IRAK1, MEF2C, CRLF1, ELANE, VAV1, SOCS1, PI3, HLA-DQB3, TAT, CD70, PKM, MTR, STAT5B, OAT, PLCG1, MBL2, CD6, OTC, DPYD, IRS1, CD84, CYP1A2, CCR7,
NELFCD
